Organism: Mus musculus
Source: singleCellBase
Tissue: Blood

Markers, PMID 30561324 (3):
Lin-c-kit, Sca1, Slamf1

Cell type: Hsc, Blood
Papers: Murine HSCs contribute actively to native hematopoiesis but with reduced differentiation capacity upon aging
